GO term: L-lysine transmembrane import into vacuole
Species: Candidozyma auris
Database: Gene Ontology annotations
Description: The directed movement of L-lysine into the vacuole across the vacuolar membrane.
Identifier: GO:0090517
Parent terms: is a lysine transport; is a basic amino acid transmembrane import into vacuole; is a L-lysine transmembrane transport
Aspect: biological process
Evidence codes: IEA electronic annotation

Genes annotated directly (2):
- B9J08_001929: acts upstream of or within, IEA
- B9J08_002274: acts upstream of or within, IEA
